Organism: Mus musculus
Source: Mouse Genome Informatics, Mammalian Phenotype annotations of single-gene genotypes

Genes whose perturbation gives this phenotype (1):
- Gabrg2 (gamma-aminobutyric acid type A receptor, subunit gamma 2): Gabrg2<tm1.2Rmac>/Gabrg2<+> PMID:33582225

Phenotype: febrile seizures
a convulsion associated with a significant rise in body temperature (fever)
Identifier: MP:0012011
Synonyms: febrile convulsion
Parent terms: is a seizures
